Gene set: Congenital lactic acidosis, Saguenay-Lac-Saint-Jean type ORPHA:70472
Species: Homo sapiens
Database: Enrichr library Orphanet Augmented 2021
Set type: genes associated with a disease
Resource: http://www.orphadata.org/

Genes (101):
- BMS1 (BMS1 ribosome biogenesis factor)
- PDCD11 (programmed cell death 11)
- TARS1 (threonyl-tRNA synthetase 1)
- MCM4 (minichromosome maintenance complex component 4)
- WDR3 (WD repeat domain 3)
- FARSB (phenylalanyl-tRNA synthetase subunit beta)
- DARS2 (aspartyl-tRNA synthetase 2, mitochondrial)
- DHX15 (DEAH-box helicase 15)
- MTIF2 (mitochondrial translational initiation factor 2)
- NAA15 (N-alpha-acetyltransferase 15, NatA auxiliary subunit)
- ANAPC1 (anaphase promoting complex subunit 1)
- MTREX (Mtr4 exosome RNA helicase)
- SELENOI (selenoprotein I)
- U2SURP (U2 snRNP associated SURP domain containing)
- EIF3A (eukaryotic translation initiation factor 3 subunit A)
- SERBP1 (SERPINE1 mRNA binding protein 1)
- PAICS (phosphoribosylaminoimidazole carboxylase and phosphoribosylaminoimidazolesuccinocarboxamide synthase)
- POLA1 (DNA polymerase alpha 1, catalytic subunit)
- SUPT16H (SPT16 homolog, facilitates chromatin remodeling subunit)
- CAPRIN1 (cell cycle associated protein 1)
- ZNF146 (zinc finger protein 146)
- SF3B3 (splicing factor 3b subunit 3)
- POLR1A (RNA polymerase I subunit A)
- TOMM70 (translocase of outer mitochondrial membrane 70)
- XRCC5 (X-ray repair cross complementing 5)
- HSPA9 (heat shock protein family A (Hsp70) member 9)
- DLAT (dihydrolipoamide S-acetyltransferase)
- IARS2 (isoleucyl-tRNA synthetase 2, mitochondrial)
- CKAP5 (cytoskeleton associated protein 5)
- IPO5 (importin 5)
- PUS7 (pseudouridine synthase 7)
- MRPS27 (mitochondrial ribosomal protein S27)
- CCT8 (chaperonin containing TCP1 subunit 8)
- PRKDC (protein kinase, DNA-activated, catalytic subunit)
- UTP20 (UTP20 small subunit processome component)
- TRUB1 (TruB pseudouridine synthase family member 1)
- CAND1 (cullin associated and neddylation dissociated 1)
- LARS1 (leucyl-tRNA synthetase 1)
- CSE1L (chromosome segregation 1 like)
- WDHD1 (WD repeat and HMG-box DNA binding protein 1)
- UBA2 (ubiquitin like modifier activating enzyme 2)
- WDR43 (WD repeat domain 43)
- POLR1B (RNA polymerase I subunit B)
- XPO5 (exportin 5)
- WDR75 (WD repeat domain 75)
- HSP90AB1 (heat shock protein 90 alpha family class B member 1)
- TOMM20 (translocase of outer mitochondrial membrane 20)
- NUDCD1 (NudC domain containing 1)
- RAD54B (RAD54 homolog B)
- CLTC (clathrin heavy chain)
- IPO7 (importin 7)
- G3BP1 (G3BP stress granule assembly factor 1)
- MRPL19 (mitochondrial ribosomal protein L19)
- TSR1 (TSR1 ribosome maturation factor)
- CCT6A (chaperonin containing TCP1 subunit 6A)
- IARS1 (isoleucyl-tRNA synthetase 1)
- GTF3C3 (general transcription factor IIIC subunit 3)
- NARS2 (asparaginyl-tRNA synthetase 2, mitochondrial)
- WDR36 (WD repeat domain 36)
- IMMT (inner membrane mitochondrial protein)
- SMC2 (structural maintenance of chromosomes 2)
- DHX9 (DExH-box helicase 9)
- SSRP1 (structure specific recognition protein 1)
- SMARCAD1 (SNF2 related chromatin remodeling ATPase with DExD box 1)
- PDS5A (PDS5 cohesin associated factor A)
- MATR3 (matrin 3)
- HSPD1 (heat shock protein family D (Hsp60) member 1)
- LARP4 (La ribonucleoprotein 4)
- CEBPZ (CCAAT enhancer binding protein zeta)
- NCBP1 (nuclear cap binding protein subunit 1)
- GART (phosphoribosylglycinamide formyltransferase, phosphoribosylglycinamide synthetase, phosphoribosylaminoimidazole synthetase)
- NUP133 (nucleoporin 133)
- MSH2 (mutS homolog 2)
- LRPPRC (leucine rich pentatricopeptide repeat containing)
- HEATR1 (HEAT repeat containing 1)
- OPA1 (OPA1 mitochondrial dynamin like GTPase)
- SET (SET nuclear proto-oncogene)
- ATL2 (atlastin GTPase 2)
- MRPL3 (mitochondrial ribosomal protein L3)
- KPNB1 (karyopherin subunit beta 1)
- DDX1 (DEAD-box helicase 1)
- NUDT21 (nudix hydrolase 21)
- PPAT (phosphoribosyl pyrophosphate amidotransferase)
- AFG3L2 (AFG3 like matrix AAA peptidase subunit 2)
- GTF3C4 (general transcription factor IIIC subunit 4)
- PPP1CC (protein phosphatase 1 catalytic subunit gamma)
- XPO1 (exportin 1)
- NUP205 (nucleoporin 205)
- GFM1 (G elongation factor mitochondrial 1)
- GEMIN5 (gem nuclear organelle associated protein 5)
- CANX (calnexin)
- NDC1 (NDC1 transmembrane nucleoporin)
- NPM1 (nucleophosmin 1)
- NUP155 (nucleoporin 155)
- OLA1 (Obg like ATPase 1)
- NUCKS1 (nuclear casein kinase and cyclin dependent kinase substrate 1)
- XPOT (exportin for tRNA)
- EPRS1 (glutamyl-prolyl-tRNA synthetase 1)
- ABCE1 (ATP binding cassette subfamily E member 1)
- WDR12 (WD repeat domain 12)
- NOL11 (nucleolar protein 11)
